# Ditiocarb

Organism: Homo sapiens
Source: Harmonizome dataset CTD Gene-Chemical Interactions
Set type: chemical
Association: gene-chemical associations by manual literature curation
Measurement: association by literature curation

Genes (43):
CYP2E1, NOS2, CASP9, GSTP1, CYP2A6, CASP3, HADHA, UBA1, CNP, CP, IFNG, CYCS, RELA, DPYSL2, HBG2, TH, PLA2G4A, MAPK1, PRDX2, NFKB1, MAPK3, PLN, PYGB, HSD11B2, CYP2C19,
SOD1, APAF1, CYP1A2, SLC6A3, ICAM1, GSTM1, CASP8, DDIT4, PRNP, ALDH3A1, MBP, TP53, PRDX6, HMOX1, SNCA, UCP2, CCS, GSTA3

Link: http://ctdbase.org/detail.go?type=chem&acc=D004050
